Organism: Caenorhabditis elegans
Source: WormEnrichr library GO Biological Process AutoRIF Predicted zscore
Set type: genes predicted for the term from their co-expression with genes already linked to it

Genes (200):
aat-5 abts-3 ace-2 acs-17 acy-3 aex-3 ampd-1 atgp-1 bam-2 bar-1 blmp-1 C14A4.12 C26D10.6 C34F6.10 camt-1 catp-1 catp-7 ccch-1 ceh-18 cest-26 clip-1 cpna-1 cpna-5 dapk-1 deb-1
dec-7 dep-1 DH11.5 dlk-1 dmsr-1 dnbp-1 dpf-1 dyc-1 eff-1 egl-10 egl-15 egl-19 egl-44 egl-8 eps-8 exc-5 exc-7 F07A11.4 F13D11.4 F13D2.1 F14B8.5 F21D12.3 F28C1.3 F32B5.6 F32B5.7
F43B10.1 F45D3.2 F46G10.2 F54D1.6 fbxl-1 fbxl-4 fdgt-1 frm-3 gbb-1 gei-1 gfrl-1 gpcp-1 H10E21.5 H11E01.3 hda-4 hif-1 hir-1 hlh-30 ifbp-1 ifp-1 ilcr-1 inx-1 ist-1 itx-1 jph-1
jun-1 K02A6.3 K03A11.5 K05F1.6 kcc-2 kin-1 kin-2 kin-29 klp-4 kvs-5 lec-3 let-756 lev-10 lfe-2 lgc-39 lim-9 lin-14 lin-18 lin-2 lron-3 maph-1.1 mbl-1 mca-2 mct-4 mef-2
mfsc-1 mlk-1 mpz-1 mrp-1 ncr-1 ncs-2 ncx-2 nep-11 nep-2 nep-21 nep-26 nfki-1 nhl-1 nhr-1 nhr-14 nhr-3 nhr-41 nhr-45 nhr-85 nhr-88 nhx-4 nkb-3 nlg-1 nlp-14 nrfl-1
nrx-1 oac-46 pan-1 par-1 pat-12 pat-2 pde-4 pde-6 pef-1 pes-7 pitp-1 plc-1 pqn-35 prmn-1 ptp-1 R07E3.1 rhgf-1 rig-3 rig-6 rpy-1 rskn-2 saeg-1 sem-4 shn-1 sipa-1
slo-1 slo-2 sma-5 snf-3 soc-2 spv-1 srlf-32 srr-4 T01E8.1 T12A7.2 T13H5.1 T21B6.3 T23F2.2 T28D6.4 tax-6 tep-1 tmc-1 tmem-24 tom-1 tpa-1 tps-1 twk-8 unc-1 unc-103 unc-13
unc-14 unc-36 unc-43 unc-49 unc-53 unc-58 unc-64 unc-7 unc-73 unc-82 unc-83 unc-9 unk-1 vab-19 vha-20 vhp-1 W05F2.4 wdr-62 xbx-5 Y43E12A.2 Y70G10A.3 ZC190.4 zfh-2 ZK470.2 zyx-1

Gene set: sterol metabolic process (GO:0016125)
